Organism: Mus musculus
Source: Enrichr library TargetScan microRNA 2017
Set type: predicted targets of a microRNA
Resource: http://www.targetscan.org/

Genes (425):
Cyb561d1, Bahcc1, Sost, Kcns1, Sil1, Wdr77, Htra3, Foxp4, Anks1b, Fbxl16, Yeats4, Dlx3, Rhod, Scn4a, Foxp1, Senp5, Trerf1, Mtch1, Bcas1, Wfikkn2, Hand2, Ark2c, Unc13a, Coasy, Ap2a1,
Cab39, Fhip2b, Syt13, Crhr2, Socs1, Atxn7l1, Gprc5b, Tbc1d8b, Ccnk, Prss22, Bicd2, Cpsf4, CCDC140, Limd1, Atp5if1, Adgrg5, Zfp36l2, Hemk1, Ovol2, Prr7, Arf3, Gjb3, Kif5c, Mon2, Bcl6b,
Mprip, ZNF777, Ky, Rbms3, Rad23a, Exosc5, Lingo1, Rarres1, H2ax, Adrb1, Rbak, Slc41a1, Ppm1f, Tnrc6b, Cux1, Hmga2, Lima1, Rnf144a, Lgi2, Rab35, Slc25a1, Eea1, Itpripl2, Prdm12, Dcun1d4,
Stard13, Saxo6, Fbxl7, Palm, Ccdc85b, Epha4, Nkx2-5, Zfp276, Mcat, Zzef1, Rufy2, Kpna6, Wnt16, Cabp1, Zdhhc3, Gosr1, Meltf, Polr1b, Ppfia4, Fosl1, Nfam1, Camkk2, Sema7a, Traf3, Pacsin1,
Cybrd1, Osbp, Fam222a, Bax, Tlx3, Plekha6, Ddx23, Prkaca, Ube2j1, Nxph3, Prex1, Oscp1, Snx20, Emp1, Dlg1, Prelid2, Slc25a38, Igf1, Cbln4, Adcy9, Cers3, Npdc1, Syt2, Pick1, Sec14l1,
Vps53, Pde4a, Neurod2, Tjp2, Cbln1, Rab37, Eef1a2, Arhgef7, Naif1, Kctd15, C22ORF24, Trim9, Ube2i, Ptprq, Cadm2, Nav2, Lmx1b, Cyb5b, Adam12, Plcb3, Trafd1, Frem1, Wipf2, Cdk6, Lrrc3,
Kctd17, Antxr2, Dnajc18, Gabarapl1, LINC01465, Marchf2, Tle3, Alpk3, Sbk1, Eya2, Abhd5, Col23a1, H1f10, Egr4, Otud6a, Rap2b, Cdh5, Rxfp3, Shisa7, Cstf2, Stx3, Hps1, C11ORF68, Wbp1l, Rbm25,
Cnr1, Slc10a7, Pigb, Fermt2, Gprin1, P4hb, Zfp366, Cngb1, C22ORF46, Gng2, Ska1, Dlg3, Nudt16, Trim67, Neurl4, Man1c1, Sf1, Hras, Ubtd1, Loricrin, Plxnb2, Ss18, Ap2b1, HLA-DOA, Tmem120b,
Myocd, Ltbp4, Jdp2, Tmem50b, Elk4, Nipal2, Itgav, Palld, Slc2a1, Pip4k2b, Kbtbd2, Cnnm3, Mtf1, Paqr3, Idh3a, Slamf7, Prdm8, Kank2, TVP23C, Grm1, Ndrg1, Lfng, Foxd1, Mfn2, Aarsd1,
Samd4, Gabrb3, Efna4, Fzd7, Cul5, Col19a1, Patz1, Nkx2-9, Pcgf3, Kcnc4, Dnajc13, Bcl11a, Spsb1, Htra2, Btbd7, Lgi3, Gpr4, Zfand3, Nmt1, Slc11a1, Olig2, Slc12a4, Rptor, Pmepa1, Pmp2,
Vps13c, Slc4a8, Tmem170b, Tent5c, Nrgn, Pheta1, Itgb1bp1, Tbc1d24, Atxn2l, Atp7a, KIAA1211L, Hes7, Lrrc1, Pla2g4e, Tpm3, Frat2, Hoxc11, Smurf1, Fxyd7, Cebpb, Colq, LINC01600, Nkx2-3, Pde11a, Cxcl12,
Scd1, Nsd3, Lrfn1, Cmtm6, Ctdsp1, Gpr85, Ppp2r5c, Dpysl3, P2rx7, Evx1, Atrip, Pctp, Adamts4, Tmcc3, Lrrc51, Scrt1, Eps8l2, Pdss2, Shox2, Rnf14, Sh3gl1, Csnk1g3, Zc3h7b, Otp, Csmd1,
Igf2bp1, Epb41l5, Olig1, Tbx2, Tent4b, Sema6b, H6pd, Ncmap, Galnt18, Nfs1, Zbtb7a, Il17ra, Col17a1, Tgfb3, Pou3f1, Papln, Sgms2, ZNF747, Gpc2, Parp9, Liph, Hipk2, Agbl4, Vax1, Mtap,
Naga, Hps3, Celsr1, Ube2d1, Clstn3, Tusc1, Pim3, Ttyh3, Ptpn14, Rgs6, Nob1, Atg5, D630045J12Rik, Nf2, Slc36a1, Poldip3, Spen, Pou2f1, Reep5, Spty2d1, Mtdh, Srsf4, Mob1b, Lzts1, Ulk2,
Atp13a3, Ptprn, Dido1, Stk10, Dlgap3, Kif21b, Npsr1, Dnai2, Col5a3, Jund, Tlcd3b, Ropn1l, Chmp6, Irag1, C1galt1, Baiap2l2, Baiap3, Pax7, Klhl3, Hic1, Pml, Dhcr24, Phactr3, Frs2, Zfp326,
Ddx19b, Gpr153, Ankrd34a, Brd3, Plag1, Vstm2b, Rims4, CYHR1, Ube3b, Atp8a2, Zcchc14, B3galt5, Eomes, Sema3e, Rora, Tnip1, Gfod1, Tlk2, Trp53i13, Man1a2, Fzd10, Cers6, Cd300lg, Ier2, Nckap5,
Rbfox3, Grb2, Negr1, Cp, Nkx3-2, C11ORF80, Junb, Tbc1d2b, Zhx1, Ttll5, Dhx35, Cpeb1, Foxr2, Frat1, Acvr2b, Arrb1, Txnrd1, Osr1, Mapre3, Cd177, Hoxa3, Dcaf7, Rubcnl, Pik3r2, Tbl1xr1

Gene set: mmu-miR-5131
